Disease: cryptorchidism
Species: Rattus norvegicus
Database: Rat Genome Database disease ontology annotations
Description: A developmental defect in which a TESTIS or both TESTES failed to descend from high in the ABDOMEN to the bottom of the SCROTUM. Testicular descent is essential to normal SPERMATOGENESIS which requires temperature lower than the BODY TEMPERATURE. Cryptorchidism can be subclassified by the location of the maldescended testis.
Identifier: DOID:11383
Synonyms: Abdominal Cryptorchidism; Bilateral Cryptorchidism; Cryptorchidism, Unilateral Or Bilateral; Cryptorchism; Inguinal Cryptorchidism; Undescended Testes
Parent terms: is a disorder of sexual development; is a testicular disease
Child terms with annotated genes: 3MC syndrome 2 (3); frontonasal dysplasia 2 (1); Growth Mental Deficiency Syndrome of Myhre (2); Alazami-Yuan Syndrome (1); Autosomal Recessive Syndrome of Syndactyly, Undescended Testes and Central Nervous System Defects (1); Testicular Anomalies with or without Congenital Heart Disease (1)
Evidence codes: IAGP association of genotype and phenotype; IEP expression pattern; IMP mutant phenotype; ISO sequence orthology; ISS sequence or structural similarity

Genes annotated directly (145):
- Cul4b (cullin 4B): ISO from ClinVar PMID:17236139
- Dnmt3a (DNA methyltransferase 3 alpha): ISO from ClinVar PMID:25741868
- Cftr (CF transmembrane conductance regulator): ISO PMID:22777528
- Otoa (otoancorin): ISO from ClinVar PMID:28492532
- Dhcr7 (7-dehydrocholesterol reductase): ISO from ClinVar PMID:25741868
- Puf60 (poly-U binding splicing factor 60): ISO from ClinVar PMID:18059478
- Adamts16 (ADAM metallopeptidase with thrombospondin type 1 motif, 16): IMP PMID:24983376; IMP PMID:32037220
- Smarca2 (SWI/SNF related BAF chromatin remodeling complex subunit ATPase 2): ISO from ClinVar PMID:22366787
- Anxa5 (annexin A5): IEP PMID:19376566
- Armc9 (armadillo repeat containing 9): ISO from ClinVar PMID:17576681
- Smarca4 (SWI/SNF related BAF chromatin remodeling complex subunit ATPase 4): ISO from ClinVar PMID:25741868
- Ngf (nerve growth factor): IEP PMID:22490502
- Aff3 (ALF transcription elongation factor 3): ISO from ClinVar PMID:25741868
- Actb (actin, beta): ISO from ClinVar PMID:25741868
- Fgfr3 (fibroblast growth factor receptor 3): ISO from ClinVar PMID:10053006
- Ogt (O-linked N-acetylglucosamine (GlcNAc) transferase): ISO from ClinVar PMID:25741868
- Apc (APC regulator of WNT signaling pathway): ISO from ClinVar PMID:17963004
- Fas (Fas cell surface death receptor): IEP PMID:29606031
- Setd5 (SET domain containing 5): ISO from ClinVar PMID:25741868
- Hdac2 (histone deacetylase 2): ISO from ClinVar PMID:11302704
- Rac1 (Rac family small GTPase 1): ISO from ClinVar PMID:25741868
- Nup188 (nucleoporin 188): ISO from ClinVar PMID:25741868
- Kdm5a (lysine demethylase 5A): IEP PMID:24679876
- Vars2 (valyl-tRNA synthetase 2, mitochondrial): ISO from ClinVar PMID:25741868
- Adamts16<em1Bj>: IMP PMID:24983376; IMP PMID:32037220
- Ar (androgen receptor): ISO PMID:15472213; ISO PMID:15757859; ISO from ClinVar PMID:20305676
- Phf6 (PHD finger protein 6): ISO from ClinVar PMID:25741868
- Srd5a2 (steroid 5 alpha-reductase 2): ISO from ClinVar PMID:25741868
- Sts (steroid sulfatase): IEP PMID:2576297
- Rps6ka3 (ribosomal protein S6 kinase A3): ISO from ClinVar PMID:10094187
- Msx1 (msh homeobox 1): IEP PMID:18222913
- Szt2 (SZT2 subunit of KICSTOR complex): ISO from ClinVar PMID:25741868
- Nipbl (NIPBL, cohesin loading factor): ISO from ClinVar PMID:15146186
- Hcfc1 (host cell factor C1): ISO from ClinVar PMID:25741868
- Orc1 (origin recognition complex, subunit 1): ISO from ClinVar PMID:21358631
- Actg1 (actin, gamma 1): ISO from ClinVar PMID:25741868
- Kif1a (kinesin family member 1A): ISO from ClinVar PMID:25741868
- Foxred1 (FAD-dependent oxidoreductase domain containing 1): ISO from ClinVar PMID:16199547
- Hsf1 (heat shock transcription factor 1): IEP PMID:21480429
- Bicd2 (BICD cargo adaptor 2): ISO from ClinVar PMID:25741868
- Nsd1 (nuclear receptor binding SET domain protein 1): ISO from ClinVar PMID:15452385
- Esr1 (estrogen receptor 1): IEP PMID:20951417
- Hnrnpk (heterogeneous nuclear ribonucleoprotein K): ISO from ClinVar PMID:25741868
- Sptan1 (spectrin, alpha, non-erythrocytic 1): ISO from ClinVar PMID:25741868
- Arx (aristaless related homeobox): ISO from ClinVar PMID:25741868
- Cbl (Cbl proto-oncogene): ISO from CTD PMID:20694012
- Nr5a1 (nuclear receptor subfamily 5, group A, member 1): ISO from ClinVar PMID:17656604
- Syne2 (spectrin repeat containing nuclear envelope protein 2): IAGP PMID:26502805
- Fgfr2 (fibroblast growth factor receptor 2): ISO from ClinVar PMID:10067911
- Hsd3b2 (hydroxy-delta-5-steroid dehydrogenase, 3 beta- and steroid delta-isomerase 2): ISO from CTD PMID:26050606
- Mefv (MEFV innate immunity regulator, pyrin): ISO from ClinVar PMID:10364520
- Sh3bp2 (SH3-domain binding protein 2): ISO from ClinVar PMID:28492532
- Hibch (3-hydroxyisobutyryl-CoA hydrolase): ISO from ClinVar PMID:25741868
- Fbn2 (fibrillin 2): ISO from ClinVar PMID:28492532
- Rbbp5 (RB binding protein 5, histone lysine methyltransferase complex subunit): ISO from ClinVar PMID:25741868
- Gnas (GNAS complex locus): ISO from ClinVar PMID:21525160
- Map2k2 (mitogen activated protein kinase kinase 2): ISO from ClinVar PMID:17366577
- Fat4 (FAT atypical cadherin 4): ISO from ClinVar PMID:25741868
- Casp3 (caspase 3): IEP PMID:29606031; ISO from CTD PMID:26050606
- Fbn1 (fibrillin 1): ISO from ClinVar PMID:21594993
- Arcn1 (archain 1 coat protein complex I subunit delta): ISO from ClinVar PMID:25741868
- Syne1 (spectrin repeat containing nuclear envelope protein 1): ISO from ClinVar PMID:25741868
- Tanc2 (tetratricopeptide repeat, ankyrin repeat and coiled-coil containing 2): ISO from ClinVar PMID:25741868
- Ryr1 (ryanodine receptor 1): ISO from ClinVar PMID:20839240
- Kras (KRAS proto-oncogene, GTPase): ISO from ClinVar PMID:16474404
- Htra2 (HtrA serine peptidase 2): IEP PMID:16563141
- Magel2 (MAGE family member L2): ISO from ClinVar PMID:25473036
- Ppp1cb (protein phosphatase 1 catalytic subunit beta): ISO from ClinVar PMID:25741868
- Wdr44 (WD repeat domain 44): ISO from ClinVar PMID:25741868
- Map3k7 (mitogen activated protein kinase kinase kinase 7): ISO from ClinVar PMID:25741868
- Nf1 (neurofibromin 1): ISO from ClinVar PMID:10712197
- Fras1 (Fraser extracellular matrix complex subunit 1): ISO from ClinVar PMID:24700879
- Grin2b (glutamate ionotropic receptor NMDA type subunit 2B): ISO from ClinVar PMID:27818011
- Kat6b (lysine acetyltransferase 6B): ISO from ClinVar PMID:25741868
- Ppp1r21 (protein phosphatase 1, regulatory subunit 21): ISO from ClinVar PMID:25741868
- Brf1 (BRF1 general transcription factor IIIB subunit): ISO from ClinVar PMID:25561519
- Atp1a3 (ATPase Na+/K+ transporting subunit alpha 3): ISO from ClinVar PMID:25741868
- Ptpn11 (protein tyrosine phosphatase, non-receptor type 11): ISO from ClinVar PMID:11704759
- Kansl1 (KAT8 regulatory NSL complex subunit 1): ISO from ClinVar PMID:25741868
- Tmco1 (transmembrane and coiled-coil domains 1): ISO from ClinVar PMID:25741868
- Arid1b (AT-rich interaction domain 1B): ISO from ClinVar PMID:10361086
- Pik3ca (phosphatidylinositol-4,5-bisphosphate 3-kinase, catalytic subunit alpha): ISO from ClinVar PMID:22209294
- Thoc6 (THO complex subunit 6): ISO from ClinVar PMID:21270786; ISO from ClinVar PMID:25741868
- Chd4 (chromodomain helicase DNA binding protein 4): ISO from ClinVar PMID:25741868
- Cdk13 (cyclin-dependent kinase 13): ISO from ClinVar PMID:25741868
- Polg (DNA polymerase gamma, catalytic subunit): ISO from ClinVar PMID:11555352
- Ocrl (OCRL, inositol polyphosphate-5-phosphatase): ISO from ClinVar PMID:21031565
- Mettl23 (methyltransferase 23, arginine): ISO from ClinVar PMID:25741868
- Brd4 (bromodomain containing 4): ISO from ClinVar PMID:19828451
- Ptgs2 (prostaglandin-endoperoxide synthase 2): ISO PMID:22777528
- Hesx1 (HESX homeobox 1): ISO from ClinVar PMID:19093031
- Plod1 (procollagen-lysine, 2-oxoglutarate 5-dioxygenase 1): ISO from ClinVar PMID:25741868
- Insl3 (insulin-like 3): ISO from OMIM; ISO PMID:12601553; ISO from CTD PMID:14687758; 2 more
- Gpx4 (glutathione peroxidase 4): ISO from CTD PMID:26050606
- Otx2 (orthodenticle homeobox 2): ISO from ClinVar PMID:22715480
- Cdan1 (codanin 1): ISO from ClinVar PMID:25741868
- Rxfp2 (relaxin family peptide receptor 2): ISO PMID:12217959; ISO from ClinVar PMID:25741868
- Scn2a (sodium voltage-gated channel alpha subunit 2): ISO from ClinVar PMID:23935176
- Tcf4 (transcription factor 4): ISO from ClinVar PMID:21671391
- Mks1 (MKS transition zone complex subunit 1): ISO from ClinVar PMID:16415886
- Usp9x (ubiquitin specific peptidase 9, X-linked): ISO from ClinVar PMID:25741868
- Ppm1d (protein phosphatase, Mg2+/Mn2+ dependent, 1D): ISO from ClinVar PMID:25741868
- Atrx (ATRX, chromatin remodeler): ISO from CTD PMID:19291773; ISO from ClinVar PMID:28492532
- Zc4h2 (zinc finger C4H2-type containing): ISO from ClinVar PMID:25741868
- Phip (PHIP subunit of CUL4-Ring ligase complex): ISO from ClinVar PMID:25741868
- Nfkbia (NFKB inhibitor alpha): ISO PMID:22777528
- Tafazzin (tafazzin, phospholipid-lysophospholipid transacylase): ISO from ClinVar PMID:25741868
- Sos1 (SOS Ras/Rac guanine nucleotide exchange factor 1): ISO from ClinVar PMID:17143282
- Igf1r (insulin-like growth factor 1 receptor): IEP PMID:7473418
- Stag2 (STAG2 cohesin complex component): ISO from ClinVar PMID:28492532
- Smchd1 (structural maintenance of chromosomes flexible hinge domain containing 1): ISO from ClinVar PMID:25741868
- Nsd2 (nuclear receptor binding SET domain protein 2): ISO from ClinVar PMID:23823660
- Megf8 (multiple EGF-like-domains 8): ISO from ClinVar PMID:25741868
- Zbtb20 (zinc finger and BTB domain containing 20): ISO from ClinVar PMID:25741868
- Lins1 (lines homolog 1): ISO from ClinVar PMID:28492532
- Abcc8 (ATP binding cassette subfamily C member 8): ISO from ClinVar PMID:16613899
- Naa15 (N(alpha)-acetyltransferase 15, NatA auxiliary subunit): ISO from ClinVar PMID:25741868
- Chd7 (chromodomain helicase DNA binding protein 7): ISO from ClinVar PMID:16400610
- Gfer (growth factor, augmenter of liver regeneration): IEP PMID:17918708
- Foxp1 (forkhead box P1): ISO from ClinVar PMID:16199547
- Nono (non-POU domain containing, octamer-binding): ISO from ClinVar PMID:25741868
- Chrm3 (cholinergic receptor, muscarinic 3): ISO from CTD PMID:22077972
- Plekhg2 (pleckstrin homology and RhoGEF domain containing G2): ISO from ClinVar PMID:25741868
- Chrng (cholinergic receptor nicotinic gamma subunit): ISO from ClinVar PMID:16826520
- Ebf3 (EBF transcription factor 3): ISO from ClinVar PMID:25741868
- Ep300 (EP300 lysine acetyltransferase): ISO from ClinVar PMID:25741868
- Prkar1a (protein kinase cAMP-dependent type I regulatory subunit alpha): ISO from ClinVar PMID:21651393
- Rela (RELA proto-oncogene, NF-kB subunit): ISO PMID:22777528
- Kmt2d (lysine methyltransferase 2D): ISO from ClinVar PMID:25741868
- Dync1h1 (dynein cytoplasmic 1 heavy chain 1): ISO from ClinVar PMID:25741868
- Crebbp (CREB binding lysine acetyltransferase): ISO from ClinVar PMID:25741868
- Hoxd13 (homeo box D13): ISO PMID:17216618
- Wdr81 (WD repeat domain 81): ISO from ClinVar PMID:25741868
- Taf1 (TATA-box binding protein associated factor 1): ISO from ClinVar PMID:25741868
- Dpagt1 (dolichyl-phosphate N-acetylglucosaminephosphotransferase 1): ISO from ClinVar PMID:22742743
- Col11a1 (collagen type XI alpha 1 chain): ISO from ClinVar PMID:23967202
- Cltc (clathrin heavy chain): ISO from ClinVar PMID:25741868
- Ankrd11 (ankyrin repeat domain 11): ISO from ClinVar PMID:25413698
- Bcl2l1 (Bcl2-like 1): ISO from CTD PMID:26050606
- Pold1 (DNA polymerase delta 1, catalytic subunit): ISO from ClinVar PMID:25741868
- Rft1 (RFT1 glycolipid translocator homolog): ISO from ClinVar PMID:28492532
- Pclo (piccolo (presynaptic cytomatrix protein)): ISO from ClinVar PMID:25741868
- Pex5 (peroxisomal biogenesis factor 5): ISO from ClinVar PMID:25741868
- Pmm2 (phosphomannomutase 2): ISO from ClinVar PMID:11156536
- Gli2 (GLI family zinc finger 2): ISO from ClinVar PMID:25741868

Genes annotated directly: ISO from ClinVar (30):
Adnp Btd Cacna1d Cic Col2a1 Col4a4 Dyrk1a Erf Ezh2 Fancd2 Fgfr1 Flna Frmpd4 Gch1 Il1rapl1 Iqgap1 Kat6a Kif11 Kmt2a Med13l Mfsd2a Naa30 Nfix Pax3 Ppp2r5d
Ptchd1 Rab3gap1 Samd9 Stxbp1 Ube2a

Further genes annotated to more specific terms (9):
- Colec11 (collectin sub-family member 11)
- Gata4 (GATA binding protein 4)
- Ltbp3 (latent transforming growth factor beta binding protein 3)
- Smad4 (SMAD family member 4)
- Taf6 (TATA-box binding protein associated factor 6)
- Fbln1 (fibulin 1)
- Alx4 (ALX homeobox 4)
- Slc26a2 (solute carrier family 26 member 2)
- Masp1 (MBL associated serine protease 1)
